GO term: bis(5'-nucleosyl)-tetraphosphatase (asymmetrical) activity
Species: Gallus gallus
Database: Gene Ontology annotations
Description: Catalysis of the reaction: P(1),P(4)-bis(5'-nucleosyl)tetraphosphate + H2O = NTP + NMP. Acts on bis(5'-guanosyl)-, bis(5'-xanthosyl)-, bis(5'-adenosyl)- and bis(5'-uridyl)-tetraphosphate.
Identifier: GO:0004081
Parent terms: is a bis(5'-nucleosyl)-tetraphosphatase activity
Aspect: molecular function
Evidence codes: IBA biological aspect of ancestor; IEA electronic annotation

Genes annotated directly (3):
- A0A8V1AAU9: enables, IEA
- ENPP3 (ectonucleotide pyrophosphatase/phosphodiesterase 3): enables, IEA
- NUDT2 (nudix hydrolase 2): enables, IEA; IBA
